Organism: Macaca mulatta
Source: Gene Ontology annotations
Aspect: biological process
Evidence codes: IBA biological aspect of ancestor; IEA electronic annotation

Genes annotated directly (5):
- DEK (DEK proto-oncogene): involved in, IEA; IBA
- PML (PML nuclear body scaffold): involved in, IEA
- PPP4C (protein phosphatase 4 catalytic subunit): involved in, IEA
- PPP4R3A (protein phosphatase 4 regulatory subunit 3A): involved in, IBA
- PPP4R3B (protein phosphatase 4 regulatory subunit 3B): involved in, IEA; IBA

Further genes annotated to more specific terms (102):
WDR48 FANCB PARP3 HSF1 AUNIP HELB RNF169 POLQ RADX KMT5A UBE2V2 NBN PNKP PRKDC ACTR2 ZNF365 SETD2 CYREN MEAF6 ABL1 DMAP1 FOXM1 PARPBP SENP3 HDGFL2
TERF2IP PLK1 SLF2 RAD50 PIAS4 RIF1 RUVBL1 SPIRE1 PELI1 RAD51AP1 PRMT1 TEX15 RUVBL2 SPIDR SETMAR SKP2 TRIM72 HMGA2 KMT5B DYRK1A LOC114678803 SLF1 UCHL3 ACTL6A FIRRM
FIGNL1 UBQLN4 ATM YEATS4 AGER POT1 WRAP53 FMN2 MORF4L2 MAD2L2 KLHL15 TP53BP1 MRNIP SIRT1 TIMELESS RNF126 HELQ SPIRE2 MRE11 SHLD2 EPC1 CGAS KAT5 ACTB RTEL1
DDX11 RPA2 C1QBP VPS72 SIRT6 MORF4L1 ERCC6 SMCHD1 EP400 MAGEF1 FBH1 USP51 MGMT PARP1 SHLD1 WAS RAD51 MBTD1 KMT5C UBE2N BRD8 EPC2 ARID2 ING3 KHDC3L
CREBBP MRGBP

GO term: regulation of double-strand break repair
Any process that modulates the frequency, rate or extent of double-strand break repair.
Identifier: GO:2000779
Parent terms: is a regulation of DNA repair
Regulates: regulates double-strand break repair
Child terms with annotated genes: regulation of double-strand break repair via homologous recombination (75); negative regulation of double-strand break repair (31); positive regulation of double-strand break repair (71); regulation of double-strand break repair via nonhomologous end joining (21)
